obsolete abnormally edematous pericardium
Xenopus laevis, Xenbase phenotype annotations

Identifier: XPO:0115698

Genes whose perturbation gives this phenotype (1):
- dhfr.L (dihydrofolate reductase L homeolog): morpholino injection PMID:26144049
